Organism: Mus musculus
Source: Enrichr library ENCODE TF ChIP-seq 2015
Set type: target genes near binding peaks of a transcription factor in ChIP experiments
Resource: http://genome.ucsc.edu/ENCODE/downloads.html

Genes (2000):
Lmtk2, Plxnc1, Rasgrp3, Ror2, Ror1, Rora, Msl3l2, H3c6, Galnt10, Arhgef3, A730008H23Rik, Naaa, Whamm, Abi1, Tjp2, Pcnx1, Jak2, Dlg3, Ccdc90b, Spag1, Krt8, Pcdhb17, Btg1, Trio, Myof, Prss32, Coxfa4l3,
Clcn4, Pcdhb12, Ppa2, Tomm20l, Nkd2, Fam149b, Ikbkg, AA388235, Il6, Snapin, Tor1aip1, Ythdf2, AW495222, Elf4, Mdp1, Rgcc, S1pr1, Mtus2, Tomm5, 4632415L05Rik, Stat1, Sgcz, Txnip, Nxph3, Rufy2,
C130074G19Rik, Amdhd1, Rnpepl1, Fsd1l, Gm20753, Actc1, Kcnh1, Map3k20, Zfp282, Ube2i, BC022687, Hmcn1, Vamp8, Aox3, Prmt3, Nhs, Dph3, Slfn10, Rabggta, Wdr18, Mthfd2, Rchy1, S100a13, Repin1, Twsg1,
Rnasel, Pbld2, Malat1, Capza1, Cxcl1, Pdrg1, Mapkapk3, Acot9, Brpf3, Peg12, Gcc1, Idua, Aplnr, Kctd11, Kif23, Trpm5, Slx1b, Cog2, Inppl1, Ust, Adap1, Traf6, Trim2, Ints4, Nrm,
Pipox, Rtn4, Xrcc5, Hoxa5, Pcdhb2, Asph, Sfn, Foxd2, Ndufaf6, Ppfibp2, Cbx2, Scpep1, Mtcl2, Radil, Prpf18, Zc3h7a, Faap100, Cpe, Arhgef28, Acot11, Wnt1, Brd7, Bcl9l, Bscl2, Cimip5,
Rrp1, Wdr81, Laptm4b, Arrdc1, Tbc1d4, Abca2, Slc35b2, AU023762, Frmd6, Sox11, Cpt2, Mat2a, Tbx3os2, Ttc5, Hbq1a, Depp1, Fam222a, Slc48a1, Ap4e1, Snapc5, Psmd6, Vti1a, Col6a2, Or2ad1, Cntnap3,
Rab4b, Mlst8, Gng8, Cmtm6, 1810034E14Rik, Tram1, Ints14, Gdi1, Pcbp2, Ap5s1, Firre, Dna2, Abcc5, Rps20, Narf, Tmem106c, Cdkn2b, Lrig2, Ak3, Ifit3, Gm11627, Pafah1b1, Haus4, Gstm1, Rbbp5,
Galnt4, Atp5mj, Got1l1, Abhd18, Apoo-ps, Gaa, Nfkb2, Rfc2, Gm15772, Bysl, Gpi1, Parp3, Mettl24, Rffl, Dhx34, Kazn, Ndufa3, Cemip, Med11, Pcdhga7, Mrpl11, BC037704, Slc60a2-ps2, Fgfbp3, Nptn,
Frg1, Zfp521, Usp27x, Exosc6, Ndufv2, Gdpd1, D5Ertd605e, Sorcs2, Rbms2, Myo5b, Rbm48, Cflar, Stag2, Abcc10, Mir5132, Htr2b, Abhd16a, Btbd6, Cldn1, Zfc3h1, Fchsd2, Pcdhgc3, Gja4, 1700034H15Rik, Upk2,
Col27a1, Pdgfd, Wipf2, Lrp2bp, Def6, Cpne4, Wnt5b, Ehd1, Adsl, 5530601H04Rik, Cep162, Ndufaf4, Sct, ORF61, Necap1, Dop1a, Tppp3, Gmfb, Ocrl, Amigo3, Fam171a1, Setd2, Sgsm1, Ephb1, Cenatac,
Dnase1l3, Adora2a, Eef1e1, Rab12, Tmbim1, Armcx1, 1700020M21Rik, Pld2, Camta2, Gata3un, Abcc6, Snhg17, Naa16, Trim30a, Irs1, Cds2, N4bp2l2, Hscb, Trappc6b, Eif3g, Gm13031, Jmjd8, Abca1, Ubr2, Rubcnl,
H2ac25, Osbpl3, Hoxd10, H13, Zfp746, Cul4a, Pknox2, Ciz1, Vps11, Icosl, Asb6, Vti1b, Ehd2, Ift56, Gosr1, Sema3d, Neu3, Ccdc117, Smim13, Adpgk, Fnbp1, Ess2, Nat8f4, Slc25a22, Sdc2,
C87436, Copg1, Mtdh, Det1, Cxcl3, Acadvl, Tmod4, Bcl2l11, Alox12, Diaph1, Romo1, Azi2, Haus7, Marveld3, Mad2l2, Zfp85os, A930015D03Rik, Zzz3, Foxd2os, Gli2, Rbm15b, Wbp11, B2m, Igsf5, Accs,
Nsg2, Alg14, Lamc3, Mfsd6l, Sfrp4, Rasgef1c, Zcchc13, Tinf2, Hs3st1, Ngdn, Defb29, Slc50a1, Sufu, Polr1f, Ppt2, Coro2a, Hdlbp, Cercam, Zfp639, Lrrc3b, Fmc1, Gimap6, Tmem82, Rpl3, Gm10825,
Snhg11, Man2a2, Asf1a, Uty, Xpo1, Rexo1, Cab39, Rgs20, Rcc1, Samd4, Ccdc121, Phldb1, Tmem232, Zfp219, Trim35, Mlh3, Sat1, Esco1, 1700028E10Rik, Icam4, Map3k5, Phrf1, Nt5c, Rufy4, Eogt,
Aamdc, Cep85, Ms4a19, Snai1, Nipal3, Camk1d, Tyw3, Stxbp4, Ttyh1, Rhou, Chd9, Ccna2, Pou2f1, Atmin, Tafa3, Mrps25, Lats2, Idh3g, Zfp61, Pnma1, Mterf1b, Tab1, Mrpl23, Actn2, Gemin4,
Tirap, Smap2, BC065397, Dph7, Echdc2, Fam220a, Utp3, C1rl, 4833412C05Rik, Gm2109, Ptprv, B4galt6, Lrrc8a, Elovl2, Nfs1, Rasl2-9, Ralgds, Pgghg, Kdelr1, Prss48, Trappc3, G530011O06Rik, Cyb561d1, Tmem126a, Grin3a,
Mthfd1l, Atg16l2, Tsfm, Crls1, Txnrd3, Oma1, Tctn3, 2200002D01Rik, Ilf2, Ndufaf3, Prr13, Ppme1, Tlr6, Sik3, Myh6, Ehd3, Crbn, Insyn2b, Gm15408, Kat2b, Bcl2l13, Dhfr, Myl6, Mrps28, Mcph1,
Psmd11, Tfcp2l1, Stoml1, Taf11, Ptpre, Gle1, Lrrk1, Api5, Rnf141, Ogfr, Ints15, Fads1, Tuba1a, Lnx1, Gm2762, Sesn3, Tmem67, Kcna7, Cyb5r3, Zfp773, Tmem220, Zc3h14, Rsph6a, Ssr4, Serpinb6b,
Psmd1, Chst7, Mapt, Cnppd1, Disp2, Parm1, Plcb3, Defb36, Rpl10a, Eif2b4, Snord42b, Nle1, Pcdhb13, Rdh11, Aqr, Bspry, Wdr70, Tbx3, Pds5b, Vcf2, Gm15910, Nras, Kctd18, Cbr2, Bacc1,
Pals2, Prag1, Syngr1, Zfp747, Rps5, Ccdc177, Gbp7, Ndufb7, Flad1, Npepl1, Ramacl, Pisd-ps3, Fbxo47, Ddx19a, Elob, Tgfb1, 1700045H11Rik, Kif17, Rad51d, Chmp1b2, Ing5, Meaf6, Dnpep, Pcdhga1, Ccnt1,
Kansl1, Npff, Pard3, Scara5, Necap2, Ssbp1, Nol7, Dbil5, St7l, Rpap1, Mrps33, Sars2, Fbxo6, Tns3, Rflnb, Epdr1, Tnnt1, Tgfbr3, Cib2, Taf15, Gm2011, A330069E16Rik, Zcchc4, Ppp1r9b, Fbxo30,
Map3k15, E330013P04Rik, Pstk, Spr, Trav3-3, Tufm, Cln5, Dgkz, Adam32, Megf10, Iffo1, Mtnr1a, 1700028I16Rik, Pkig, 2310069G16Rik, Ttll6, Stk40, Mipep, Gm20337, Katnbl1, H2-T24, Cacybp, Tyms, Zfp560, Mrap2,
Bace2, Fbxo34, Gigyf1, Spata33, Lix1, Abr, Uqcc5, Cfap74, Mrps16, Mdm2, Zfp637, Lrrc14b, Ythdc2, Cox11, Rfx2, Snhg15, Slc35d2, Dnase2a, H4c6, Calcrl, Gstm6, Afap1l2, Gnas, Oxnad1, Ruvbl2,
Tnfrsf21, Plpp5, Ecd, Gdpd2, Rraga, Zfp64, Ino80d, Tacc1, Ephb3, Bod1l, Psmc3ip, Brwd3, Amz2, Dnlz, Gm13003, Cntnap1, Rps26, Prdx1, Copz1, Dctn1, Mir449c, Slc29a3, Hjurp, Dip2b, 1700069L16Rik,
E130018N17Rik, Sorl1, B230217C12Rik, Lrrc8c, Ticam1, Snx7, Snx11, Appl2, Zfp2, Cuedc1, Bak1, Zfp90, Cfap43, Rnf214, Agfg1, Msh3, Pyroxd1, Cdk6, Fgd6, Cebpa, Vps36, Letmd1, Ptpn7, Arl4a, Synm,
Tubb2a, Gbe1, Atp6v0d1, Mtmr6, Ctcf, Grpr, Rmrp, Pcdhgb2, Rps6ka5, Ints10, Pink1, Rwdd3, Htr3b, 9530082P21Rik, Tmem150a, Zmym2, Gtpbp4, Mbd4, Retreg2, Mrap, Lmcd1, STXBP3A, Sf3a3, Raver2, Thap11,
Nsun6, 1700037C18Rik, Rpl23a, Secisbp2, Erfe, Eif3f, Nat8f1, Myh11, Iws1, Coil, Tmem260, Mtres1, Zfp68, Nr2c1, Limk1, Mfsd8, Veph1, Snord43, Echdc1, Matcap2, Mmp17, Trappc5, BC030867, Ctsh, Ep300,
Epb41l4a, Zfp704, 5930403L14Rik, Sh3glb2, Vegfc, Shc4, Slc36a1, Psg16, Atp6v1g2, Dusp23, Ppfia3, Bms1, Tgfa, Nicn1, Rad54l, Cfap276, Alpk1, Dhrs13, Polr2c, Etv1, Bace1, Nppc, Igbp1, Zfp319, Liat1,
Rnf139, Cdk5r1, Ankrd44, Clpb, Gm13286, Nme1, Fbxo42, Snx18, Aldh16a1, Fabp4, Mthfd2l, H2ac20, Dctpp1, Uqcrc1, Entpd6, Tle3, Dnm1, Vmn2r29, Tmem138, B4galnt1, Tmem109, Dapk1, Serpinb9, Pafah1b3, Sh3rf1,
Lrrtm3, Anxa7, Mgarp, Gm17762, Farp1, Rpl5, Epb41l4aos, Osbpl7, Cmya5, Ndufb10, Dnajc12, Polr2j, Dhx15, Haspin, Pigw, Runx2, Prkag1, Galnt14, 9230114K14Rik, Boll, Pik3r5, C1ql4, Mia2, Pgam5, Eral1,
M6pr, Rnf8, Slc26a6, Rsf1, Cfap46, Ttll4, Cemip2, Lsm4, Sdk1, Kcnk13, Snai2, Ttc34, DUSP13, Tlr3, Elovl7, Mylip, Mir1949, Epn2, Pex7, Tmed2, Gfm1, Rhot1, Cnih1, Adamtsl5, Lama1,
Scnm1, Dusp28, Cavin2, Polr3e, Nemp2, Tlr2, Naa20, Rex1bd, Myo1d, Pcdhgb5, Kctd6, Sulf2, Wdr5, Cerk, Tcerg1, Smarcd1, Dgcr6, Rbm45, Ect2l, Eapp, Srp9, Cdc42bpg, Dtwd2, Il18r1, Cebpb,
Cdc73, Gm13283, Shisa2, Sybu, Nup210, Carinh, Anxa5, Rfc3, Mchr1, AI506816, 1110004F10Rik, Ryr2, Lyrm9, Sfr1, Armc5, Abhd14b, Mapk1ip1l, 4930412C18Rik, Slc44a3, Tmem191, Klhl24, Zfp638, Man2b1, Zfp229, Eeig2,
Ubqln4, Neat1, Odad4, Gys1, Tcap, Nek3, Tbc1d2, St6gal1, Mrps18b, Ctso, Fam3a, Nemf, AA987161, CML3, Nob1, Anapc7, Tent5b, Bmyc, Ppm1h, Lpar3, Ago1, Lrwd1, Drc4, H2bc21, Zfp41,
Ahctf1, Pomk, Dpp8, Pxylp1, Tep1, Wfdc10, Tmem134, Rtl9, Mrpl38, Eef2k, Daam1, Ercc6l, Dvl1, Zfp503, Hbq1b, Rps19-ps3, Npy1r, Rdh10, Ghr, Scrn2, Kdm1a, Ube2f, Psmd8, Erich2, Hddc3,
Tfdp2, Rnu11, Dnmbp, Arhgap39, Gstm7, Itpa, Rin1, Plekhg1, Errfi1, Snora61, Phlpp2, Phf11d, Rragb, Adck5, Gnptab, H4c3, Ly6g5b, Mmp14, Krtcap2, Grhl1, Iqsec1, Trex1, Tekt5, Med20, Trip4,
Arl15, Get1, Tcam1, Capn8, Ttc21b, Lhfpl7, Ercc4, Mir187, Zfp786, Nrg2, Tonsl, Rmnd5a, Olfml2a, Scai, Ddb1, Mir99ahg, Cyp27a1, Eps8, Nqo2, Phkg1, Phldb2, Acss2, Prss57, Ints1, Itga9,
Cenpb, Yae1d1, BC004004, App, Vta1, Igsf11, 4930503O07Rik, Sik2, Arl8b, Fuca1, Bclaf3, Snora44, Pcdhgb7, Ppp1ca, Nudt5, Uap1, Ifih1, Nub1, 6820431F20Rik, Cenps, Pcdhgb8, S100a6, Gm20754, Atf7ip, Tmem65,
Atp6v1d, Tmem45b, Vwa3a, Lonrf3, Itgb3, Ttll13, Lmbrd1, Ptprm, Ap3s1, Gtsf1l, Trim69, Ppm1n, 1700025N23Rik, Sec22b, Plxna1, Thra, Zfp398, Jrk, Prkab1, Ddx41, Psmc6, Ass1, Cryab, Mc5r, Ccdc122,
Slc9a4, Polm, Pdzd9, Jup, Bambi, Nono, Ablim3, Tnfrsf11a, Atg16l1, Ift46, Dnajc22, Men1, Adam17, Zpr1, Rtbdn, Dusp12, Meltf, B3galnt1, Fam133b, Spock1, Trmu, Decr1, Ptpru, Slc25a37, Pcdhga3,
Srsf5, Zcwpw1, Txlnb, Ube3d, Ctla2b, Sgce, Sh3bp5, Efcc1, Fan1, Antxr1, Vaultrc5, Polr2h, Iqgap2, Uqcc2, Kxd1, Otud3, Chrna7, Nckap1, 2410124H12Rik, 4930465K10Rik, Adamts17, Zfp595, Gm17801, Ift80, Il27ra,
Pold1, Limk2, Gpr160, Rai1, Gng2, Cnep1r1, Mrgprf, Prrc2c, Tnfaip3, Acot2, Foxred2, Cyp1a1, Bola3, Noc3l, Gm3716, Gsto2, Lap3, Isg20l2, Ino80dos, Pcdhb21, Kifap3, Zfp783, Rab32, Lrrc36, Med12l,
Alpl, Tchp, Mmaa, Fam3c, Rps15, Rab11b, Gng10, Ctc1, Rgs6, Zdhhc1, Ddias, Sdad1, Dbnl, Atox1, Rnf150, Pisd-ps1, Nop10, Gsta4, Dennd6b, Pcdhga10, Pcdhb16, Timp2, Zfp677, Ifi47, Arl5c,
Nifk, Fpgs, Nop14, Sap25, Ndufa6, Mif4gd, Rpl36a, Thumpd1, Pcdhga12, Spef2, Tamm41, Paip2, C1rb, Mir1199, C1qbp, Pcdhga9, Disp3, Rrs1, Carm1, Kyat3, Spice1, Cyren, Lims2, Syn3, Sh3kbp1,
Arln, Pnisr, Ipo9, Ahcyl1, AI413582, Pdlim7, Ro60, Ankrd52, Naprt, Snhg7, Ednra, Ccdc191, 2310030G06Rik, Gtf2h2, Hnrnpdl, Rgs9, Zfp212, Pcdhgb1, Nlrx1, Cyb561a3, Cbr3, Cdh6, Dcaf10, Slc13a5, Sacs,
Usp9x, C030006K11Rik, Tpd52l1, Gmfg, Rnf144a, Ydjc, Synj2, Nrxn2, Fra10ac1, Calhm5, Nus1, Zfp729a, Hoxc5, Slc35e4, Uqcrb, Stk4, Gpcpd1, Mettl25, Cideb, Ank, Trpc4ap, Septin2, Fbxo7, B230217O12Rik, E230016M11Rik,
Usp47, Rpl37, Asnsd1, Ndufv1, Cuedc2, Nckipsd, Mcm3ap, Nol9, Tmx2, Adnp, Fyttd1, Snx19, Gnl3l, Slc37a1, Pagr1a, Stoml2, Fmnl3, Ankrd42, Zc3h3, Vps37d, Ripor1, Commd1, Alyref2, Trim30d, Atad2b,
Zdhhc18, Fbxl7, Snx21, Peg10, Tmem201, Bud13, Usp18, Grk5, Eid2b, Spart, Ptprr, Plcb1, Dll4, Renbp, Sod3, Frs3, Nosip, Uchl3, Pik3c2b, 9330133O14Rik, Hoxd9, Mus81, Peg13, Slc52a3, Pou2af3,
Uvssa, Pcp4, B3gnt3, Satb1, Hoxb5, Golgb1, Pih1d1, Ldah, Zfp882, D330050G23Rik, Mbd1, R3hcc1, Pla2g4e, Cmtm8, Chrm3, Slc39a13, Snx33, Rnd3, Rnf14, Acyp2, B3glct, 4933427E11Rik, Grb14, Mettl5, Las1l,
Ube2e3, Slc22a23, Rnf122, Xtbd1, Dtymk, Or52n4, Tuba4a, Ankrd39, Ppp1r9a, Vamp4, Mrpl39, Wwox, Brk1, Cyp2j9, Spns2, Il20ra, Snhg26, Mrps14, Smim8, Pradc1, 2410004B18Rik, Gm17745, A830018L16Rik, 4930432J09Rik, Dnajc11,
Rab29, Cdk17, Pwwp3a, Tafa2, Pigc, Zfp764, Dnm3, LOC100861615, Cfap299, Abca3, Mettl3, Itga10, BC049715, Vwa8, Rtn4r, Lmo1, Zbtb39, Epha1, Cfl2, Haus8, Ddx46, Atxn3, Mien1, Slc35f1, Pcdhga5,
Gda, Cc2d2a, Bola2, Fam241b, Asf1b, Extl3, B9d1, Fam43a, Dnah7b, Nudt8, Ebpl, Pcdhb11, Dync1li2, Col23a1, Rnf216, Edaradd, 2810442N19Rik, Nme6, Scnn1g, Usp2, Exog, Rps17, Dcaf12l1, Rtca, Zfp868,
Slc7a7, Zbtb33, Drd1, Nudt1, Kdm3b, Ttpal, Pex11b, Lsg1, Gm12070, Diras2, Fbxo22, Celf1, Chek2, Fntb, Mir718, Tal2, Atl1, Cct7, Dennd10, Ppm1f, Yipf6, Cxcr4, Mrpl33, Zfp346, Ndufs2,
Osgepl1, Inpp5e, Gstp1, Pcsk7, Gmeb2, Cfap100, Arpc3, Shcbp1, Fam219a, Slc4a8, Ca13, Flnb, 1700110K17Rik, BC003331, Ctbp1, Sco2, Gatb, Prkch, Ndufab1, Scaf8, Gm6644, Mrm2, Mreg, Vkorc1, Scarb2,
Arl2, Slc30a5, Ppp2cb, Edar, C1ra, P3h4, Nbn, Aurkaip1, Bicdl2, Aire, 1700030A11Rik, Tcaf2, Aars2, Nsmce4a, Gstm2, 1700051A21Rik, Btbd17, Abcd4, C1ql3, Lpar6, Ufc1, Fitm2, Msl3, 1700066B17Rik, Ppip5k2,
Gm14207, Clec2h, Zfp763, Scn3a, Tomm22, Nsfl1c, Slain2, Elovl1, Sh3pxd2a, Gna14, Palm, Plpp3, Ccdc124, Ccny, Snora17, Eif5b, Pmpcb, Cgref1, Dpysl3, Sbk2, Mc1r, Med18, Mrps2, Ndrg3, Tspan1,
S100a1, Efcab14, Btc, Kctd19, Fbln7, Hebp2, A230108P19Rik, Ccdc150, Gm14379, Rars1, Dnajb9, Tnr, Sema3f, Grk4, Psmd3, Kifc5b, Denr, Lsm11, Flii, Nomo1, Zfp54, Neu1, Hcn1, Fxr2, Fam98c,
Bcdin3d, Snx17, Mrpl17, Myo1b, 2610005L07Rik, Avl9, 4833439L19Rik, Erc2, Paxbp1, Ctsc, Vamp5, Cbl, Ankrd13d, Mrpl34, Hdac10, 3200001D21Rik, 1810062G17Rik, Smpdl3b, Tagln2, Fbxl22, Flt3l, Rbpjl, Sh2b1, Adra1b, Entpd7,
Nck1, Mmgt2, Arcn1, Aldh7a1, Flywch2, Manea, Mir3092, Smyd3, Rasa3, Kptn, Ppif, Gimap8, Arhgap26, Cmtm3, Rprm, Matr3, Drc2, Coro1c, Gpx8, Gpr156, Bptf, Mir762, Arhgef39, Spg7, Polr3a,
Otos, Akirin1, Ubl4a, Atxn2l, Tpr, Snx16, Atp7a, Rpgr, Fbxl13, Irak1, Crocc, Pcnt, Prrx1, Gm13293, Dagla, Smim1, Pnp2, Zfp113, B130024G19Rik, Hbegf, Map4k5, Zc3h12b, Pfn4, Trim34a, Erlin2,
Rps14, Ddx20, Hps1, Chmp1a, Tmem208, Zc3h15, Nvl, Clu, Ca2, Limd1, 1700016L04Rik, Fhip2a, Snhg3, Dusp7, Uqcrc2, Msrb2, Hgf, Met, Itga8, Sdc1, Mynn, Srd5a3, Adgrf5, Irf9, Ptpn2, 1700010I14Rik,
Ccdc15, 4931440P22Rik, Zng1, Dhx16, Gramd2b, Kl, Utp25, Rpl27, Gm5476, Casp2, Decr2, Cox14, Ppp1r8, Pcid2, Pik3ip1, Gemin8, 1700016H13Rik, Pcdhb5, Rint1, Pnp, Eif2s1, Cdk20, Aip, Ddt, Rpl13a,
Med23, Gm10584, Slitrk5, Bivm, Slc39a8, Uggt2, 1700113H08Rik, Arl5b, Ift122, Utp6, Nbeal1, Tex48, Prdm1, Mob3b, Faf2, Rcan2, Mapk3, Cpsf1, 3110040N11Rik, Apoo, Rpl26, Dstyk, Mfhas1, AV051173, Myo1h,
0610039K10Rik, Nkiras2, Fcho2, H2ax, Rpl36, Gm14169, A330048O09Rik, Dpy19l4, 4933412E12Rik, Usp51, Dhx33, Gclm, Pxn, Sack1d, Pak1, Rpp14, Cdc25a, Nhlrc1, Mei4, Rpl32, Mnd1, Zbtb34, 1700003G18Rik, Fndc3b, Ep400,
Cyb561, Sec24b, Arrb2, Gimap4, Flrt3, Vldlr, C2cd3, Slitrk6, Taf1c, Pkm, Hif1an, Pcdhgb4, P4ha1, Tmed4, 5430405H02Rik, Ccdc142, Gjc1, Slc61a1, Ankrd46, Ift38, Adrm1, Bambi-ps1, Parp6, Ankrd6, Ackr3,
Alkbh7, Psmc4, Ccdc126, Foxa3, Tmem44, Arvcf, Pcdhb19, Slc25a38, Parl, Hoxd3os1, 2810403D21Rik, Exosc8, Atp8b5, Ctsa, Fbxl9, 2310001K24Rik, Vsir, Lmod2, Sik1, Sema3g, Ubxn6, Rhoc, Slc37a2, G630025P09Rik, Miso1,
Vgll4, Itga2, Aaas, Map2k1, Syt7, Cachd1, Coro2b, Gas2l1, Nae1, Btf3, Slc75a1, Ext2, Mettl26, Pcdhga2, Sgpl1, Suds3, Klhl11, Sf3b3, Cox15, Spata6l, Mir5122, Alkbh2, Cdc123, Ermp1, Ccbe1,
Tph2, Fam228b, Rapgef3, Pprc1, Nr1h3, Fhip2b, Hipk3, Fam98b, Tmem14a, Tgm2, Them6, Mapk14, A730043L09Rik, Hs1bp3, Top3b, 4930405A21Rik, Sys1, 4930523C07Rik, Rae1, Thumpd2, Pop5, F730043M19Rik, Gm9920, Itga1, 4930473A02Rik,
Rps9, Sh3glb1, Fdxacb1, Wdr41, Prep, Mrps26, Kcnj11, Cxxc1, Xylb, BC026585, Nceh1, Cd55, Plpp6, Tigd2, Rnf135, 2310069B03Rik, Glipr2, Mvd, Pcdhb3, Cd200, Uchl5, Gm4890, Relt, Pcdhgb6, Serinc3,
Swap70, Uaca, Zfp619, Atp8b3, Prkag3, Rdh14, Qser1, Cul5, Rnf181, Mogs, Tstd3, Atxn1l, Ylpm1, Rps3a1, Lacc1, Tap2, Mtmr1, Cryz, Pde5a, Rps4l, Dusp1, Plagl2, Tfeb, Pcdhb4, 5430402O13Rik,
Slc46a3, Usb1, Homer3, C230035I16Rik, Ppl, Myrf, Rnf215, Csnk2a2, Ndufc1, Cux1, Tmem170, Enc1, Saal1, AA387883, Eef1akmt2, Myo9b, Zfp60, Dnai1, Ccdc83, 9330175M20Rik, Pcdhb15, 2900060B14Rik, Myh7, 1700084E18Rik, Usp39,
Becn1, Lig4, Pofut1, Cpne2, Apbb2, Lrrc59, Nck2, Zfp593, Rin2, Madcam1, Vps35l, Igfbp7, Oxct1, Zfp809, Fam171a2, Eif5a, Gin1, Hoxa10, Ccdc6, Mme, Wdfy2, Fanca, Kifc1, Chd1l, Pcgf1,
Cited2, G0s2, Rpl11, Nol11, Zfp568, Defb21, 2310015A10Rik, Zeb2, Sfxn3, Prss41, Bbs10, B230208H11Rik, Zmiz1, Cutc, Fam98a, Coasy, Akr1b1, Vps16, Slc47a2, Camk2d, Fgf7, Elmo1, Fuz, Macroh2a2, Pfkl,
Taco1, Pdgfrl, P3h2, Pced1a, Cnnm3, Fam20a, Tmem200a, Pcdha9, Tapbp, Map2k7, 9330020H09Rik, Mir130a, Ezh1, Adprhl1, Tmem71, F3, Tbc1d25, Slc9a1, Snrpe, Cdkl5, Aadat, H4c14, Dut, Alg5, Anp32b,
Tmem147, Creg2, Gata6, Dtd1, Mast1, Pabpc4, Itga4, Necab2, Ttc7b, 2010204K13Rik, Amacr, Atxn7l1, Pkdrej, D030056L22Rik, Esr1, Ralgapb, Vps4a, Cep120, Uimc1, Def8, Glipr1l1, Tspan6, Capn2, Adm, Tert,
Lrrc75a, Fam199x, Ppp2r2a, Hoxc10, Clic5, C1s1, Mir3086, Ppp1r14a, Mir484, Abcb4, Pgbd1, Ccdc85a, Bcl7c, Pcdhga11, 4933405D12Rik, Lysmd1, Gulp1, Ncbp3, Per2, Sf3b2, Ptpn9, Pear1, Ube2ql1, Cfap68, Atp5me,
Trrap, Lgals3bp, Dcxr, Nrip1, Ap1ar, Emsy, Cenpi, Got2, Tpcn2, Nrarp, Ovca2, Scap, Celf5, Mgat5b, Rrp9, Fasn, Stmp1, Unc5b, Pfdn5, Pds5a, Slc25a45, Skic8, Igsf9, Prnp, Rab3ip,
Smim12, Endov, Znhit3, Wbscr25, Ttc33, Tprkb, Zfp280b, Trim14, Zbtb41, Fnta, Vezt, Abl1, Ascl4, Pir, Tmem101, Abtb1, Snord110, Ybey, Fam161a, Rab10os, Peak1, Barx2, Nudt17, 5031425E22Rik, Zfta,
Wdr38, Tmem38b, Dapk2, Cog4, Tedc1, Pcdhb14, Alcam, Map7, Ccdc97, Kif1b, Rusc2, Rab5if, Cdipt, Rasal1, Mterf1a, C330018D20Rik, Ggct, Ddx18, Spg11, Gm3336, B3galt6, Scaf11

Gene set: CTCF heart mm9
